# P-type calcium transporter activity involved in regulation of cardiac muscle cell membrane potential (GO:0086039)

Organism: Mus musculus
Source: miEAA, GO Annotations indirect mature

microRNAs (13):
mmu-miR-30e-5p mmu-miR-181a-5p mmu-miR-181d-5p mmu-miR-15a-5p mmu-miR-664-3p mmu-miR-181c-5p mmu-let-7b-5p mmu-miR-301b-3p mmu-miR-181b-5p mmu-miR-19b-3p mmu-miR-149-5p mmu-miR-384-3p mmu-miR-24-3p
